Organism: Caenorhabditis elegans
Source: WormEnrichr library GO Biological Process 2018
Set type: genes annotated to a Gene Ontology biological process

Genes (96):
R13H9.6 M03C11.1 zyg-1 F35C11.3 ZK596.2 T15B12.2 unc-43 sax-1 F53C3.1 aak-2 W03G9.5 K06H7.8 sgk-1 F33D11.7 spe-55 W09C3.1 par-1 pkc-3 C27D8.1 tpa-1 C14A4.13 F59A6.4 ZK354.2 C38C3.4 Y39G8B.5
vrk-1 C09D4.3 dkf-1 akt-1 T11F8.4 C34B2.3 C28A5.6 ZK507.1 mak-2 F39F10.2 prde-1 mbk-2 ttbk-2.1 D2024.1 cdc-7 ttbk-2.2 ZK354.6 F26A1.4 gck-3 mnk-1 F39F10.3 B0218.5 T05C12.1 kin-4 Y47G6A.13
lit-1 air-2 F22H10.1 C49C8.1 csnk-1 pek-1 Y65B4A.9 D2045.5 ZC373.3 C50F4.10 pmk-1 dkf-2 F38E1.3 ZC581.2 K04C1.5 E02H4.6 Y69F12A.1 ZK507.3 F36H12.9 mak-1 pkc-2 pdk-1 T19D12.5 C08F8.6 mps-1
pkn-1 ZK666.8 kin-3 Y71F9AL.2 F16B12.7 kin-35 F25F2.1 R10D12.10 sad-1 unc-22 wts-1 H05L14.1 W06F12.3 C05C12.1 Y39G8C.2 F26A1.3 T09B4.7 W04B5.5 akt-2 T05A7.6 C55B7.10

Gene list: peptidyl-serine phosphorylation (GO:0018105)
